lama2
Homo sapiens, Harmonizome dataset GeneRIF Biological Term Annotations

laminin, alpha 2. Laminin, an extracellular protein, is a major component of the basement membrane. It is thought to mediate the attachment, migration, and organization of cells into tissues during embryonic development by interacting with other extracellular matrix components. It is composed of three subunits, alpha, beta, and gamma, which are bound to each other by disulfide bonds into a cross-shaped molecule. This gene encodes the alpha 2 chain, which constitutes one of the subunits of laminin 2 (merosin) and laminin 4 (s-merosin). Mutations in this gene have been identified as the cause of congenital merosin-deficient muscular dystrophy. Two transcript variants encoding different proteins have been found for this gene. [provided by RefSeq, Jul 2008] (NCBI Entrez Gene Database, 3908)

Set type: biological term
Association: gene-biological term associations from literature-supported statements describing functions of genes
Measurement: association by literature curation

Genes (2):
- GABRA1 (gamma-aminobutyric acid type A receptor subunit alpha1)
- LAMA2 (laminin subunit alpha 2)
